Organism: Homo sapiens
Source: Enrichr library Rummagene kinases
Set type: gene sets mined from supplementary tables of open-access papers
Resource: https://rummagene.com/

Genes (410):
A4GALT, ACAT2, ACE2, ACVRL1, ADA, ADAMTS17, ADAMTS19, ADAMTS4, ADAMTSL2, ADH1A, ADH1B, ADH1C, ADM, AGBL1, AGBL5, AKIRIN1, AKR1C1, AKR1C2, AKR1C3, AKR1C4, ANAPC2, ANKRD33B, ANO5, APLNR, APOD,
APOE, APOL1, APOL2, APOL3, APOL4, ARAP3, ARF4, ARHGAP29, ARHGEF2, ASB2, ASIC2, ASS1, ATP1B3, ATP6V1F, AUP1, BCAR3, BCL3, BHLHE40, BICDL1, BIN3, BLVRB, BMPER, BMX, BRMS1, BZW2,
C3, C7, CACNA2D3, CATSPERB, CCBE1, CCL11, CCL13, CCL2, CCL8, CCN1, CCT5, CD101, CD82, CDC42EP1, CDC42EP2, CDC42EP4, CDH18, CDK18, CDKL4, CHI3L1, CHMP4B, CHMP4BP1, CHRDL2, CHRM2, CHSY1,
CLIC4, CSF1, CSMD1, CSNK1A1, CTSC, CYGB, CYSLTR2, DARS2, DDX20, DGKI, DNAJA3, DNPEP, DOCK2, DPP10, DPY19L2, DPY19L2P1, DPY19L2P2, DRC2, DUSP1, DUSP4, EDNRB, EFCAB3, EHD2, EIF2B2, EIF4A1,
EIF4E, ELANE, ELOVL2, EMC6, ERH, ESRRA, ETS1, ETS2, EVA1A, FABP4, FADS1, FAIM2, FAM184A, FAM50A, FBLIM1, FGF10, FGF12, FGF7, FGFR4, FLT3, FMNL1, FTH1, FTL, G0S2, GADD45B,
GBE1, GGT5, GLIS2, GMPPB, GNAO1, GPC5, GPRC5A, GPX3, GRIK1, GRINA, GTF2IRD1, GUCY1A1, H1-0, H2AC4, H2AC8, H3-3A, H3-5, HDAC1, HES1, HIC1, HILPDA, HOOK2, ICAM1, ID1, ID2,
ID3, IDH2, IER2, IER3, IFITM2, IFITM3, IGDCC4, IGFBP4, IL18R1, ILF3, IMPDH2, INO80D, INSYN2B, IRF1, IRX3, ISYNA1, JMJD6, JTB, JUNB, JUP, KAZN, KCND3, KCNE4, KCNK15, KCNQ1,
KIAA1671, KLF10, KLHL31, KLHL5, KPNA2, LAPTM4B, LARP6, LARP7, LDHA, LDLR, LRCH4, LRRC32, LRTM1, LSAMP, LYSMD2, MAOA, MAPK4, MARCKSL1, MCFD2, MED19, MELTF, MFAP2, MGST1, MID1IP1, MIDN,
MKRN3, MPZL1, MRGPRF, MROH2B, MRPS21, MT-ND1, MT1X, MT2A, MTSS2, MYH13, MYL6, MYO7A, MYRFL, NAMPT, NAV3, NDRG2, NDUFAF4, NDUFB1, NECTIN2, NEURL1, NFKB2, NGF, NGFR, NHERF2, NID2,
NIT2, NMT1, NOC2L, NOVA1, NPM1, NPPC, NQO1, NR4A1, NR4A3, NUPR1, OLFM4, OPA3, ORMDL1, OSMR, OST4, PALMD, PAMR1, PDE10A, PDE1A, PDE1C, PDGFRB, PECAM1, PGD, PGF, PGRMC1,
PHF5A, PHGDH, PHKG2, PHLDB3, PIK3C2B, PIM1, PKIG, PLA2G2A, PLAG1, PLAU, PLAUR, PLCXD3, PLEKHA7, PLOD1, PLPP1, PLXND1, PNRC1, PNRC2, POLA2, POLD2, POR, PPL, PPP1R11, PPP1R15A, PPP1R3C,
PSMA7, PSMC5, PSME1, PTBP3, PTGES, PTGES2, PTGFR, PTGIR, PTGIS, PTMA, PTPRS, RAB13, RARRES1, RARRES2, RASD1, RASSF5, RASSF9, RELA, RELB, RGMA, RGR, RHOJ, RIPOR3, RNF122, RNF212B,
RNF24, RNF5, RPL13A, RPL18, RPL21, RPL23, RPL27, RPL28, RPL3, RPL31, RPL34, RPL37A, RPL37AP8, RPLP0, RPLP0P6, RPLP2, RPS14, RPS18, RPS19BP1, RPS25, RPS28, RPS6, RPS7, RTCB, RXFP1,
RYR2, S100A4, S100A9, S1PR3, SAT2, SCD, SEC61B, SELENBP1, SELENOK, SEPTIN9, SGK1, SH3BGRL3, SH3GL2, SHISA5, SLC19A3, SLC1A2, SLC24A3, SLC2A14, SLC2A3, SLC35F2, SLC4A3, SLC51A, SLC7A6OS, SLCO2B1, SMG6,
SMYD1, SNRPE, SNRPG, SNRPGP15, SOCS3, SPDYE4, SPHKAP, SQSTM1, SREBF1, SRPX, SSR1, ST3GAL4, ST3GAL5, STK10, STUM, SUSD1, TBX20, TCEAL9, TCIRG1, TECRL, TFAP2E, TGFB1I1, TIMM44, TKT, TLE2,
TLL1, TM4SF1, TMED9, TMEM100, TMEM147, TMEM176A, TMEM258, TMEM45A, TMSB4X, TNFAIP6, TNFRSF19, TOB1, TPM4, TRIB1, TRIM47, TRIP10, TSPAN11, TUBA1C, TXNRD1, TYMP, UBTD1, UCK2, UPP1, URM1, VASN,
VASP, VCF1, VEGFD, XBP1, YARS1, YIF1A, ZFP36, ZFTA, ZNF385A, ZNF691

Set: PMC9528698-NIHMS1835045-supplement-Supp Table 20 1.Xlsx-Control TTN-Gene TTN
Study: PMC9528698
